GO term: negative regulation of activated CD8-positive, alpha-beta T cell apoptotic process
Species: Homo sapiens
Database: Gene Ontology annotations
Description: Any process that stops, prevents or reduces the frequency, rate or extent of activated CD8-positive, alpha-beta T cell apoptotic process.
Identifier: GO:1905403
Synonyms: down regulation of activated CD8-positive, alpha-beta T cell apoptotic process; down regulation of activated CD8-positive, alpha-beta T lymphocyte apoptotic process; down regulation of activated CD8-positive, alpha-beta T-cell apoptotic process; down regulation of activated CD8-positive, alpha-beta T-lymphocyte apoptotic process; down-regulation of activated CD8-positive, alpha-beta T cell apoptotic process; down-regulation of activated CD8-positive, alpha-beta T lymphocyte apoptotic process
Parent terms: is a negative regulation of T cell apoptotic process; is a regulation of activated CD8-positive, alpha-beta T cell apoptotic process
Regulates: negatively regulates activated CD8-positive, alpha-beta T cell apoptotic process
Aspect: biological process
Evidence codes: IEA electronic annotation

Genes annotated directly (2):
- ARG2 (arginase 2): involved in, IEA
- ST3GAL1 (ST3 beta-galactoside alpha-2,3-sialyltransferase 1): involved in, IEA
